# leukocyte differentiation (GO:0002521)

Organism: Danio rerio
Source: FishEnrichr library GO Biological Process GeneRIF Predicted zscore
Set type: genes predicted for the term from their co-expression with genes already linked to it

Genes (76):
- thrb (thyroid hormone receptor beta)
- fadd (Fas associated via death domain)
- cebpa (CCAAT enhancer binding protein alpha)
- lmo2 (LIM domain only 2 (rhombotin-like 1))
- mpx (myeloid-specific peroxidase)
- arl6ip1 (ARL6 interacting reticulophagy regulator 1)
- cebp1 (CCAAT/enhancer binding protein (C/EBP) 1)
- slc7a3a (solute carrier family 7 member 3a)
- gjd2b (gap junction protein delta 2b)
- fli1rs (Fli-1 proto-oncogene, ETS transcription factor-related sequence)
- nherf1a (NHERF family PDZ scaffold protein 1a)
- pde6c (phosphodiesterase 6C, cGMP-specific, cone, alpha prime)
- cerkl (CERK like autophagy regulator)
- septin9b (septin 9b)
- ptmaa (prothymosin alpha a)
- pdha1b (pyruvate dehydrogenase E1 subunit alpha 1b)
- camk1da (calcium/calmodulin dependent protein kinase IDa)
- mmp25b (matrix metallopeptidase 25b)
- hs3st3l (heparan sulfate (glucosamine) 3-O-sulfotransferase 3-like)
- inhbb (inhibin subunit beta B)
- casp9 (caspase 9, apoptosis-related cysteine peptidase)
- cap1 (cyclase associated actin cytoskeleton regulatory protein 1)
- avpr1ab (arginine vasopressin receptor 1Ab)
- gnb1a (G protein subunit beta 1a)
- inpp5d (inositol polyphosphate-5-phosphatase D)
- sema6d (semaphorin 6D)
- gatd3l (glutamine amidotransferase class 1 domain containing 3, like)
- vhl (von Hippel-Lindau tumor suppressor)
- marchf8 (membrane-associated ring finger (C3HC4) 8)
- mstna (myostatin a)
- opn1lw1 (opsin 1 (cone pigments), long-wave-sensitive, 1)
- galr1a (galanin receptor 1a)
- scinlb (scinderin like b)
- map1b (microtubule-associated protein 1B)
- rhol (rhodopsin, like)
- bbs1 (Bardet-Biedl syndrome 1)
- rho (rhodopsin)
- opn4.1 (opsin 4.1)
- gja10b (gap junction protein alpha 10 b)
- tfpi2 (tissue factor pathway inhibitor 2)
- rbp3 (retinol binding protein 3)
- sqstm1 (sequestosome 1)
- cxcr4b (C-X-C motif chemokine receptor 4b)
- unc119a1 (unc-119 lipid binding chaperone a1)
- spi1b (Spi-1 proto-oncogene b)
- ptpn6 (protein tyrosine phosphatase non-receptor type 6)
- chrna6 (cholinergic receptor, nicotinic, alpha 6)
- nme2a (NME/NM23 nucleoside diphosphate kinase 2a)
- cdc14aa (cell division cycle 14Aa)
- guca1ab.1 (guanylate cyclase activator 1Ab.1)
- opn1lw2 (opsin 1 (cone pigments), long-wave-sensitive, 2)
- syk (spleen tyrosine kinase)
- elovl4b (ELOVL fatty acid elongase 4b)
- gfi1ab (growth factor independent 1A transcription repressor b)
- LOC100149700
- six7 (SIX homeobox 7)
- myd88 (MYD88 innate immune signal transduction adaptor)
- ifng1r (interferon gamma related)
- reep6 (receptor accessory protein 6)
- ponzr1 (plac8 onzin related protein 1)
- gna13b (G protein subunit alpha 13b)
- snx5 (sorting nexin 5)
- asic1a (acid sensing ion channel subunit 1a)
- six3b (SIX homeobox 3b)
- ccm2 (CCM2 scaffold protein)
- gnb5b (G protein subunit beta 5b)
- prnpa (prion protein a (Kanno blood group))
- nrl (neural retina leucine zipper)
- vsx1 (visual system homeobox 1 homolog, chx10-like)
- pth4 (parathyroid hormone 4)
- fscn2b (fascin actin-bundling protein 2, retinal b)
- cybb (cytochrome b-245 beta chain)
- ly86 (lymphocyte antigen 86)
- wasb (WASP actin nucleation promoting factor b)
- nqo1 (NAD(P)H dehydrogenase, quinone 1)
- aicda (activation induced cytidine deaminase)
